Organism: Macaca mulatta
Source: Gene Ontology annotations
Aspect: molecular function
Evidence codes: IBA biological aspect of ancestor; IEA electronic annotation; ISS sequence or structural similarity

Genes annotated directly (3):
- NOS2: enables, IBA; IEA; ISS
- NOS3: enables, IBA; IEA
- NOS1: enables, IEA; IBA

GO term: nitric-oxide synthase activity
Catalysis of the reaction: L-arginine + n NADPH + n H+ + m O2 = citrulline + nitric oxide + n NADP+.
Identifier: GO:0004517
Synonyms: nitric oxide synthase activity
Parent terms: is a oxidoreductase activity, acting on paired donors, with incorporation or reduction of molecular oxygen, NAD(P)H as one donor, and incorporation of one atom of oxygen
